# Rpd3L-Expanded complex

Organism: Homo sapiens
Source: Gene Ontology annotations
Aspect: cellular component
Evidence codes: IBA biological aspect of ancestor

A protein complex that contains a histone deacetylase and is part of the chromatin remodeling machinery. In Saccharomyces cerevisiae this complex contains the Rpd3p, Sin3p, Ume1p, Pho23p, Sap30p, Sds3p, Cti6p, Rxt2p, Rxt3p, Dep1p, Ume6p, Ash1p, Dot6p, Snt1, Sif2p, Set3p, Hos2p, Tos4p and Tod6p proteins.

Genes annotated directly (2):
- KMT2E (lysine methyltransferase 2E (inactive)): part of, IBA
- SETD5 (SET domain containing 5): part of, IBA

Identifier: GO:0070210
Synonyms: Clr6-LE complex
Parent terms: is a histone deacetylase complex; part of nuclear chromosome; part of chromatin
